Hyperostosis
Homo sapiens, Harmonizome dataset DISEASES Text-mining Gene-Disease Association Evidence Scores 2025

A bone remodeling disease that results in an abnormal growth of located_in bone. (Human Disease Ontology, DOID_205)

Set type: disease
Association: gene-disease associations from automated text-mining of biomedical literature
Measurement: association by text-mining

Genes (566):
SOST EXT2 EXT1 VCP LRP5 SQSTM1 TNFSF11 TNFRSF11B BGLAP DKK1 PTH TNFRSF11A ZNF687 LRP6 GALNT3 ACP5 RUNX2 CTSK SP7 FGF23 EXTL1 EXTL2 OPTN CTNNB1 PHEX
TARDBP LEMD3 PSTPIP2 EXTL3 LPIN2 DCSTAMP CRP ANKH TNF BMP2 DMP1 ACAN IHH IL1B RIN3 IBSP COL1A1 TGFB1 UBQLN2 ALPL MMP13 PTHLH MEPE CLCN7 COL2A1
NFATC1 IGF1 IL6 COL1A2 HNRNPA2B1 CHMP2B C9orf72 FDPS HNRNPA1 WNT1 WNT10B WNT16 DKK2 PTH1R IL1A WNT3A CSF1 GDF5 DNAH8 SPP1 CHSY3 TRAF6 FUS DKK4 PSTPIP1
SOX9 KL IL1RN NPLOC4 IL17A TCIRG1 MATR3 UFD1 SFRP4 FGF18 ADAMTS5 BMP4 FRZB PTDSS1 ENPP1 KREMEN1 SFRP1 FBLIM1 CD300C FGF7 OSTM1 FGF9 AXIN1 ACVR1 BMP7
TBK1 BMP6 FGF8 NOG WNT5A HSPG2 GRN NUP205 FGF10 NDST1 FGF5 MEF2C FGF6 FGF17 FGF16 FGF3 FGF22 FGF20 FGF4 NBR1 MMP3 POLR3GL FAM20B SOD1 AKT1
CRTAP UBXN6 CHCHD10 TIA1 TRAF7 GJA1 SPARC MEOX1 FOS SLC34A3 NF2 GREM2 PFN1 IFITM5 GAPDH IL36RN SOSTDC1 MESD HNF4A AMER1 ALB AXIN2 WDFY3 ATAD1 FGFR3
MEFV UBE4A FGF2 OCSTAMP INS WNT7B MTOR MGP UBE4B CXCL8 FLNA KREMEN2 WIF1 MAPT ACTB DLX5 AGGF1 CARD14 GOLGA6A SLCO2A1 ATXN2 ESR1 CALCR LRP4 SNX10
XYLT1 PRG4 NLRP3 AGRN NFKB1 PLEKHM1 PIK3CA TMEM53 ATG7 LGR4 MMP9 GSK3B RSPO2 AP1S3 ADAMTS4 IL36R CKB FGFR1 PLS3 COMP SMAD9 LEP CKMT2 COL10A1 CKM
CKMT1B JUN ATG5 SLC37A2 UNC45B UBQLN1 COL11A2 CALCOCO2 DCTN1 HS2ST1 ATP6V0D2 TP53 SLC35B3 NOD2 WNT4 WNT9A EGF IFNG IRS4 EWSR1 SRC GDF2 GNAS FGF13 PXDNL
PXDN ADAMTS3 DLX3 GABARAPL2 IL10 CYP27A1 DVL1 IL18 KHDRBS3 GABARAPL1 BMP5 RARG CHRD TAX1BP1 ALS2 CYLD BGN FAM20C P3H1 SULF1 DCN ASPN CASR CA2 WNT11
HTT ALPP HNRNPA3 SMURF1 USP17L13 ATG12 PRRX1 B3GAT3 PTGS2 TGFB3 HPGD SMAD3 WNT5B FN1 ALPG DSPP ATG16L1 KEAP1 FZD9 ZBTB40 EMP1 PIK3CG GREM1 MSX2 POSTN
UCMA WASHC5 SH3BP2 CSF1R MMP2 LDLR MAPK3 SLC29A3 CD4 ALPI CD44 PIK3CD COX4I2 PIK3CB CD34 XYLT2 SNCA LEF1 CILP ATP4A ANXA11 NSFL1C HNRNPDL ATP12A PHOSPHO1
TYROBP TRPS1 TNFRSF1A IL11 EPHB4 BECN1 FKBP10 SLC34A1 CYP27B1 OSCAR BMP3 NFKBIA ABCC6 BMP1 ATXN3 NF1 SDC1 MUSK CASP3 SEMA4D VAPB CCN4 PTEN WNT3 MAP1LC3B
GGPS1 CASP1 WLS HDAC4 COL11A1 UXS1 HS6ST1 CHSY1 MAF IL19 RYK MVK IKBKG PRKACG NLRP12 COL9A1 SULF2 PTPRC PRKACA PINK1 EFNB2 FIG4 RSPO3 PRKACB RSPO1
ANO5 HS3ST5 CREB1 TAF12 CCDC91 ROR2 MAP2K1 UBQLN4 SMAD5 MYC ULK1 ELN WNT7A H3-3B IL4 TFEB SHH SLC39A14 H3-3A CCN6 SVIP GNE PPARG RB1CC1 RHOA
HGD PTPN11 NDP WNT10A SMAD4 TGFBR1 BCL2 IL22 FURIN SETX PSEN1 BMPR1A FERMT3 WNT6 TWIST2 MSTN GPC1 SMAD2 NDST2 NDST4 SCUBE3 HIF1A MAP3K3 POLR3B CTSS
ATG10 TGFB2 TREM2 SOX5 PRKN ENG HDAC6 ALX4 CCNF COL12A1 NGF MDM2 BMPR1B IL1R1 DKK3 PIK3C3 TRPV4 B4GALT7 PLAA CD68 PRL JAG1 CDKN2A STMP1 CCL2
CCND1 NFAM1 OSM LOX ATG101 RAB8A ATP7A COL6A1 APP THY1 BTBD8 MYOD1 FZD4 SEMA3A TRABD2A FBN1 HPSE MAP1A UBQLN3 SFRP2 HS3ST6 MMP1 GPHA2 SMURF2 CYP19A1
RECQL4 CHST14 RAB5A TBC1D25 CXCL12 MAFB FGFR2 CD1A CD8A SUFU RBM8A HDAC5 SMAD6 PLOD2 STAT3 POMC FZD8 FZD1 NDST3 APOE TMEM106B TNPO1 MAP1S PTCH1 ATG14
CD99 NBL1 HLA-B SIRPB1 FGF1 HSPB8 MYH14 COL9A2 CD1B FNDC5 PRTN3 RASA1 ACVR2A SYNGAP1 ATF4 SLC20A2 SDC4 HS3ST1 GNAQ IL23R TLR4 SST CD1E CHST11 SDC2
FLNC GLB1 FST TAC1 BAG3 CHRDL1 DVL2 GABARAP ENTPD2 PHGDH GPT POLR3K LEPR VCPIP1 MAP1B ADIPOQ ERAP1 EDN1 GPC4 NKX3-2 SPG11 ATG13 DMD IFNB1 NCSTN
SERINC4 AHSG ZNRF3 POLR3A B2M FOXO1 SIRT1 POLR2A ITGB1 TMEM38B HSPA4 WNT9B CD99L2 PECAM1 PIK3R4 CD1C B3GALT6 PLCG2 PRKCZ IL2 SDC3 HS6ST3 MRAP GCG LAMP2
YOD1 HNRNPC PSENEN TIMP1 ACE ALDH1A2 IL17F RUBCN SEC24D CCN2 GPC6 FZD2 WNT2B LTN1 TGFBR2 FCER1G
